Organism: Homo sapiens
Source: Enrichr library Rare Diseases AutoRIF Gene Lists
Set type: genes associated with a disease
Resource: https://amp.pharm.mssm.edu/geneshot/

Genes (113):
ACE ACR ADA AFP AGA ALK ANG ANXA11 AQP4 ASL ATM BAD BCR BRAF BTNL2 C2 C3 C7 CAD CCL17 CCL18 CCL2 CCL20 CCL5 CCR2
CCR4 CCR5 CCR6 CD14 CD163 CD19 CD1A CD28 CD34 CD4 CD40 CD68 CD69 CFP CHI3L1 CRP CTLA4 CXCL10 CXCL11 CXCL9 CXCR3 CYP27B1 EGFR EMB FAS
FES FEV FOXP3 GAL GAN GCA GDA GLS GPI HGF HLA-A HLA-B HLA-DPB1 HLA-DQB1 HLA-DRB1 HP ICAM1 IFNG IL10 IL17C IL18 IL2 IL27 IL33 IL6
ITCH KIT KL KY MAL MARCO MIF MIP MLN MPI MUC1 NMS NOD1 NOD2 NODAL PAH PDCD1 PML POLE POMC POR PTGS2 PTH PTS REN
RHO SCD SFN SRI STAT1 TGFB1 TLR2 TLR4 TLR9 TNF TUB VDR VEGFA

Gene set: Sarcoidosis
